GO term: succinate-semialdehyde dehydrogenase (NADP+) activity
Species: Escherichia coli K-12
Database: Gene Ontology annotations
Description: Catalysis of the reaction: succinate semialdehyde + NADP+ + H2O = succinate + NADPH + 2 H+.
Identifier: GO:0036243
Parent terms: is a succinate-semialdehyde dehydrogenase [NAD(P)+] activity; is a aldehyde dehydrogenase (NADP+) activity
Aspect: molecular function
Evidence codes: EXP inferred from experiment; IDA direct assay; IEA electronic annotation

Genes annotated directly (2):
- gabD (succinate-semialdehyde dehydrogenase (NADP(+)) GabD): enables, IDA PMID:18474219; EXP PMID:20174634; IEA
- sad (succinate semialdehyde dehydrogenase (NAD(P)(+)) Sad): enables, IEA
